Organism: Homo sapiens
Source: Human Phenotype Ontology gene annotations

Genes with this phenotype in their diseases (1):
- VPS33B (VPS33B late endosome and lysosome associated): arthrogryposis, renal dysfunction, and cholestasis 1 (OMIM:208085)

Phenotype: Hepatic melanin-like lysosomal pigmentation
Accumulation of dark, coarsely granular pigment localized in lysosomes of centrilobular hepatocytes.
Identifier: HP:0034714
Parent terms: is a Abnormal hepatocyte morphology
